# ABarppaap

Organism: Caenorhabditis elegans
Source: Alliance of Genome Resources curated wild-type expression

embryonic cell

Genes expressed here (3):
- elt-6 (Transcription factor elt-6): (Nematoda Life Stage, in situ reporter) PMID:11532911
- egl-18 (Putative transcription factor egl-18): (Nematoda Life Stage, in situ reporter) PMID:11532911
- hlh-2 (Helix-loop-helix protein hlh-2): (Nematoda Life Stage, immunohistochemistry) PMID:9187144

Identifier: WBbt:0006053
Parent terms: is a embryonic cell
